Relations of Homo sapiens MIR27A in curated interaction databases, through Pathway Commons

MIR27A interacts with TRIM25 (BioGRID) [PMID 29117863].